Relations of Homo sapiens PTGS2 in curated interaction databases, through Pathway Commons

PTGS2 interacts with ABHD16A (HPRD) [PMID 14667819]; AGTR1 (BioGRID) [PMID 25231994]; APP (BioGRID) [PMID 14724276]; ATF2 (BIND) [PMID 15546613]; ATN1 (IntAct) [PMID 32814053]; CASK (IntAct/BioGRID) [PMID 24722188]; CASP8 (IntAct) [PMID 34591642]; CAV1 (DIP/BioGRID/HPRD) [PMID 11432874, 19960513, 24089527]; CELF2 (BioGRID) [PMID 17383427]; CFTR (IntAct) [PMID 26618866]; COPS3 (BioGRID) [PMID 17429597]; COPS5 (BioGRID) [PMID 17429597]; COPS7A (BioGRID) [PMID 17429597]; CTNNB1 (BioGRID) [PMID 22544606]; CUL1 (BioGRID) [PMID 17429597]; CUL4A (BioGRID) [PMID 17429597]; DERL1 (BioGRID) [PMID 24089527]; E2F1 (BIND) [PMID 11799066, 11799067, 15706352, 15731768]; E2F2 (BIND) [PMID 15706352]; E2F3 (BIND) [PMID 15706352]; E2F4 (BIND) [PMID 11799066, 11799067, 15525513, 15706352, 15782160, 15861133]; EGR2 (BIND) [PMID 11909874]; EGR3 (BIND) [PMID 11909874]; ELAVL1 (BioGRID) [PMID 17383427, 22544606]; ELMO1 (BioGRID) [PMID 20732417].
PTGS2 interacts with EP300 (BioGRID) [PMID 16928824, 21187340]; FAF2 (BioGRID) [PMID 26389662]; FOXM1 (BIND) [PMID 15654331]; GAS5 (BioGRID) [PMID 30892130]; HLA-A (IntAct/BioGRID) [PMID 30021884]; HNRNPD (BioGRID) [PMID 23109422]; HSPA4 (BioGRID) [PMID 23109422]; JARID2 (BIND) [PMID 15542826]; JUN (BIND) [PMID 15546613]; KDM5A (BIND) [PMID 15949438]; LMAN2L (IntAct/BioGRID) [PMID 28514442, 33961781]; LRRK2 (IntAct) [PMID 24725412]; MAPK3 (BioGRID) [PMID 21187340]; MBD1 (BIND) [PMID 14633992]; MECP2 (BIND) [PMID 14633992]; MED6 (BIND) [PMID 15808511]; MYC (BioGRID) [PMID 36424410]; NUCB1 (BioGRID/HPRD) [PMID 8643612, 18493301]; PARP1 (BIND) [PMID 15808511]; POLR2A (BIND) [PMID 15899964]; PSMC5 (BioGRID) [PMID 17429597]; PSMD1 (BioGRID) [PMID 17429597]; PTGER1 (BioGRID) [PMID 24614038]; PTGIS (BioGRID) [PMID 21035466]; PTGS1 (BioGRID) [PMID 18838483].
PTGS2 interacts with RB1 (BIND) [PMID 15949438]; RBL2 (BIND) [PMID 15525513, 15861133]; RBX1 (BioGRID) [PMID 17429597]; RHOBTB1 (BIND) [PMID 15949438]; SELENOS (BioGRID) [PMID 24089527]; SKP2 (BioGRID) [PMID 34237211]; SMARCA4 (BIND) [PMID 15780937]; SUMO1 (BioGRID) [PMID 21187340]; TAF1 (BIND) [PMID 15899964, 15988478]; THRA (BIND) [PMID 15808511]; TP53 (BIND/BioGRID/HPRD) [PMID 11687965, 15608668, 15707991, 16928824, 19465063, 21187340 and 1 more]; TP53BP1 (BioGRID) [PMID 29656893]; USP22 (BioGRID) [PMID 25817787]; VCP (BioGRID) [PMID 24089527]; ZBTB33 (BIND) [PMID 15543138]; ZFP36 (BIND) [PMID 15766526].